Organism: Homo sapiens
Source: GenCC gene-disease validity submissions

Genes (1):
- ERCC4 (ERCC excision repair 4, endonuclease catalytic subunit): definitive (autosomal recessive, ClinGen) PMID:8797827 PMID:9579555; strong (autosomal recessive, Genomics England PanelApp); definitive (autosomal recessive, G2P) PMID:8797827; strong (autosomal recessive, PanelApp Australia) PMID:8797827 PMID:17183314

Disease: xeroderma pigmentosum group F
Identifier: MONDO:0010215
